# transcription corepressor activity

Organism: Xenopus laevis
Source: Gene Ontology annotations
Aspect: molecular function
Evidence codes: IDA direct assay; IEA electronic annotation; IGI genetic interaction; IMP mutant phenotype; ISS sequence or structural similarity

A transcription coregulator activity that represses or decreases the transcription of specific gene sets via binding to a DNA-binding transcription factor at a specific genomic locus, either on its own or as part of a complex. Corepressors often act by altering chromatin structure and modifications. For example, one class of transcription corepressors modifies chromatin structure through covalent modification of histones. A second class remodels the conformation of chromatin in an ATP-dependent fashion. A third class modulates interactions of DNA-bound DNA-binding transcription factors with other transcription coregulators.

Genes annotated directly (7):
- prmt5.S (protein arginine methyltransferase 5 S homeolog): enables, ISS
- rcor2.L (REST corepressor 2 L homeolog): enables, IDA PMID:20331974
- zmynd8.S (zinc finger, MYND-type containing 8 S homeolog): enables, IDA PMID:20331974
- limd1.L (LIM domains containing 1 L homeolog): enables, IMP PMID:18331720; IEA
- tle4.S (TLE family member 4, transcriptional corepressor S homeolog): enables, IGI with foxd3.L PMID:17138566
- ccnd1.L (cyclin D1 L homeolog): enables, ISS
- hdac3.S (histone deacetylase 3 S homeolog): enables, ISS

Genes annotated directly: enables, IEA (39):
cbfa2t2.L, cbfa2t2.S, cbfa2t3.L, cbfa2t3.S, cirsr.L, ctbp1.L, ctbp1.S, ctbp2.L, ctbp2l.L, ctbp2l.S, hsbp1.L, hsbp1.S, kdm1a.L, ncor1.L, ncor1.S, ncor2.S, phf12.L, phf12.S, runx1t1.L, runx1t1.S, sap18.L, sap18.S, scai.L, scai.S, sfmbt2.S,
sin3a.L, sin3a.S, sin3b.L, sin3b.S, spen.L, spen.S, tbl1x.L, tbl1xr1.L, tbl1xr1.S, trim28.L, trim28.S, wtip.S, zmynd11.L, zmynd11.S

Identifier: GO:0003714
Synonyms: transcription co-repressor activity
Parent terms: is a transcription coregulator activity
